# abnormal dorsal pancreas topology

Organism: Mus musculus
Source: Mouse Genome Informatics, Mammalian Phenotype annotations of single-gene genotypes

aberrant location or orientation of the transient embryonic structure that fuses with the ventral pancreas during development to form a single organ

Genes whose perturbation gives this phenotype (3):
- Chtop (chromatin target of PRMT1): Chtop<tm1a(EUCOMM)Wtsi>/Chtop<tm1a(EUCOMM)Wtsi>
- Morc2a (microrchidia 2A): Morc2a<em1(IMPC)Wtsi>/Morc2a<em1(IMPC)Wtsi>
- Slc25a20 (solute carrier family 25 (mitochondrial carnitine/acylcarnitine translocase), member 20): Slc25a20<tm1a(EUCOMM)Wtsi>/Slc25a20<tm1a(EUCOMM)Wtsi>

Identifier: MP:0013865
Synonyms: abnormal dorsal pancreatic bud topology
Parent terms: is a abnormal pancreas topology; is a abnormal dorsal pancreas morphology
